Organism: Mus musculus
Source: Alliance of Genome Resources disease annotations
Evidence codes: IEA electronic annotation

Associated genes (1):
- Cntnap1 (contactin associated protein-like 1): implicated via orthology, IEA based on CNTNAP1 (Hsa)

Disease: lethal congenital contracture syndrome 7
A lethal congenital contracture syndrome characterized by congenital distal joint contractures, polyhydramnios, reduced fetal movements, and severe motor paralysis leading to death early in the neonatal period that has material basis in homozygous mutation in the CNTNAP1 gene on chromosome 17q21.
Identifier: DOID:0061263
Synonyms: LCCS7
Parent terms: is a lethal congenital contracture syndrome
